APPBP2 (Homo sapiens): relations recorded in curated interaction databases

APPBP2 interacts with AADAC (IntAct/BioGRID) [PMID 32296183]; ACTN1 (IntAct/BioGRID) [PMID 32296183]; AGBL5 (BioGRID) [PMID 33961781]; AHCY (IntAct/BioGRID) [PMID 25416956]; AIM2 (BioGRID) [PMID 25416956]; AK3 (IntAct/BioGRID) [PMID 25416956, 32296183]; ALDH1L1 (IntAct/BioGRID) [PMID 32296183]; ANKRD10 (IntAct/BioGRID) [PMID 25416956]; AP4S1 (IntAct/BioGRID) [PMID 26496610]; APP (IntAct/BioGRID/HPRD) [PMID 9843960, 19570594, 32814053]; AR (BioGRID/HPRD) [PMID 14729952]; ARIH1 (BioGRID) [PMID 27565346]; ARMCX5 (IntAct/BioGRID) [PMID 25416956, 32296183]; ATP13A1 (IntAct/BioGRID) [PMID 32296183]; ATXN7L1 (IntAct/BioGRID) [PMID 24981860]; BCL7A (IntAct/BioGRID) [PMID 32296183]; BIN2 (IntAct/BioGRID) [PMID 32296183]; BMP6 (BioGRID) [PMID 33961781]; C1QTNF2 (IntAct/BioGRID) [PMID 26186194, 28514442, 33961781]; C1orf50 (IntAct/BioGRID) [PMID 25416956, 32296183]; C6orf226 (IntAct/BioGRID) [PMID 25416956, 32296183]; CALM1 (BioGRID) [PMID 25416956]; CALM2 (BioGRID) [PMID 25416956]; CALM3 (BioGRID) [PMID 25416956]; CAMK2D (IntAct) [PMID 29426014].
APPBP2 interacts with CCDC167 (IntAct/BioGRID) [PMID 32296183]; CCDC85C (BioGRID) [PMID 25416956]; CCNL1 (IntAct/BioGRID) [PMID 25416956]; CCNO (BioGRID) [PMID 33961781]; CDK16 (IntAct/BioGRID) [PMID 25416956]; CGAS (BioGRID) [PMID 30471916]; CHMP5 (IntAct/BioGRID/HPRD) [PMID 16189514]; CIBAR1 (IntAct/BioGRID) [PMID 19060904]; CLCN1 (IntAct/BioGRID) [PMID 25416956, 32296183]; CNTFR (IntAct/BioGRID/HPRD) [PMID 16189514]; COL24A1 (IntAct/BioGRID) [PMID 25416956, 32296183]; COPS2 (IntAct/BioGRID) [PMID 26186194, 28514442, 33961781]; COPS3 (IntAct/BioGRID) [PMID 26186194, 28514442, 33961781]; COPS6 (IntAct/BioGRID) [PMID 21145461]; COPS7B (IntAct/BioGRID) [PMID 28514442, 33961781]; COPS8 (IntAct/BioGRID) [PMID 28514442, 33961781]; COPS9 (BioGRID) [PMID 33961781]; CORO2B (IntAct/BioGRID) [PMID 25416956, 32296183]; CREB3 (IntAct/BioGRID/HPRD) [PMID 16189514]; CSNK1D (IntAct) [PMID 32814053]; CSNK1G2 (IntAct/BioGRID) [PMID 25416956]; CST2 (IntAct/BioGRID) [PMID 32296183]; CTC1 (IntAct/BioGRID) [PMID 25416956]; CUL2 (IntAct/BioGRID) [PMID 18187417, 21145461, 33961781]; CYBA (BioGRID) [PMID 30665935].
APPBP2 interacts with CYBB (BioGRID) [PMID 30665935]; DCD (IntAct/BioGRID) [PMID 25416956]; DCUN1D1 (IntAct) [PMID 21145461]; DDRGK1 (BioGRID) [PMID 32807901]; DHRS2 (IntAct/BioGRID) [PMID 25416956]; DHX16 (BioGRID) [PMID 32296183]; DOCK8 (IntAct/BioGRID) [PMID 28514442, 33961781]; DOLK (IntAct/BioGRID) [PMID 32296183]; DPEP1 (IntAct/BioGRID) [PMID 25416956]; DPYS (IntAct/BioGRID) [PMID 32296183]; DQX1 (IntAct/BioGRID) [PMID 28514442]; EID3 (IntAct/BioGRID/HPRD) [PMID 16189514]; ELOB (BioGRID) [PMID 18187417, 31253590]; ELOC (BioGRID) [PMID 18187417]; ERO1A (IntAct/BioGRID) [PMID 25416956]; FAM107A (BioGRID) [PMID 28604741]; FBLN5 (BioGRID) [PMID 33961781]; FBXL5 (IntAct/BioGRID) [PMID 28514442, 33961781]; FSTL1 (IntAct/BioGRID) [PMID 19060904, 25416956, 32296183]; FXYD7 (IntAct/BioGRID) [PMID 25416956, 32296183]; GALNT3 (IntAct/BioGRID) [PMID 25416956]; GATAD2A (IntAct/BioGRID) [PMID 28514442]; GCNT3 (BioGRID) [PMID 33961781]; GCSAM (IntAct/BioGRID) [PMID 25416956, 32296183]; GLMN (IntAct/BioGRID) [PMID 28514442, 33961781].
APPBP2 interacts with GNA15 (IntAct/BioGRID) [PMID 28514442, 33961781]; GP9 (IntAct/BioGRID) [PMID 19060904]; GPRC5C (IntAct/BioGRID) [PMID 32296183]; GPS1 (BioGRID) [PMID 33961781]; GSTP1 (IntAct/BioGRID) [PMID 25416956, 32296183]; H2AC11 (IntAct/BioGRID) [PMID 25416956]; H2AC13 (IntAct/BioGRID) [PMID 25416956]; H2AC15 (IntAct/BioGRID) [PMID 25416956]; H2AC16 (IntAct/BioGRID) [PMID 25416956]; H2AC17 (IntAct/BioGRID) [PMID 25416956]; HGFAC (IntAct/BioGRID) [PMID 32296183]; HHIP (BioGRID) [PMID 33961781]; HIPK4 (IntAct/BioGRID) [PMID 21516116, 25416956]; HNRNPH1 (BioGRID) [PMID 26760575]; HSD3B7 (IntAct/BioGRID) [PMID 32296183]; HSPA4 (IntAct/BioGRID) [PMID 25416956, 32296183]; IKBKE (IntAct/BioGRID) [PMID 25852190]; IKZF1 (IntAct/BioGRID) [PMID 28514442, 33961781]; IKZF4 (BioGRID) [PMID 33961781]; INTU (IntAct/BioGRID) [PMID 28514442]; ITGB4 (IntAct/BioGRID) [PMID 32296183]; ITGB5 (IntAct/BioGRID) [PMID 32296183]; KBTBD7 (IntAct/BioGRID) [PMID 26496610]; KHK (IntAct/BioGRID) [PMID 32296183]; KIF6 (IntAct/BioGRID) [PMID 16189514, 19060904].
APPBP2 interacts with KLF11 (IntAct/BioGRID) [PMID 25416956]; KLHL35 (IntAct/BioGRID) [PMID 25416956, 32296183]; KRT38 (BioGRID) [PMID 33961781]; LANCL2 (IntAct/BioGRID) [PMID 25416956, 32296183]; LONRF3 (IntAct/BioGRID) [PMID 25416956]; LUC7L2 (IntAct/BioGRID) [PMID 25416956, 32296183]; LUZP4 (IntAct/BioGRID) [PMID 25416956, 32296183]; MAGOH (IntAct/BioGRID) [PMID 26496610]; MAN2B2 (IntAct/BioGRID) [PMID 32296183]; MCOLN1 (IntAct/BioGRID) [PMID 32296183]; MECOM (IntAct/BioGRID) [PMID 24981860]; MFSD3 (IntAct/BioGRID/HPRD) [PMID 16189514]; MGAT4B (IntAct/BioGRID) [PMID 32296183]; MIR9-1HG (BioGRID) [PMID 33961781]; MLLT3 (IntAct/BioGRID/HPRD) [PMID 16189514, 32296183]; MMP28 (IntAct/BioGRID) [PMID 32296183]; MSH2 (IntAct/BioGRID) [PMID 32296183]; MSLN (IntAct/BioGRID) [PMID 32296183]; MSTN (BioGRID) [PMID 33961781]; MTAP (BioGRID) [PMID 33961781]; MUL1 (IntAct/BioGRID/HPRD) [PMID 16189514, 19060904, 32296183]; MYCL (IntAct/BioGRID) [PMID 28514442, 33961781]; MYLK (IntAct/BioGRID) [PMID 32296183]; NFYA (IntAct/BioGRID/HPRD) [PMID 16189514, 19060904]; NHERF1 (IntAct/BioGRID) [PMID 32296183].
APPBP2 interacts with NOL4 (BioGRID) [PMID 33961781]; NPRL2 (IntAct/BioGRID) [PMID 28514442, 33961781]; NPRL3 (IntAct/BioGRID) [PMID 25416956]; PADI6 (BioGRID) [PMID 33961781]; PCSK5 (IntAct/BioGRID/HPRD) [PMID 16189514]; PER2 (BioGRID) [PMID 33961781]; PI4KAP2 (IntAct/BioGRID) [PMID 16189514, 25416956]; PNPLA5 (IntAct/BioGRID) [PMID 32296183]; PPIL6 (IntAct/BioGRID) [PMID 32296183]; PPP1R8 (IntAct/BioGRID) [PMID 25416956, 32296183]; PRKAA2 (IntAct/BioGRID) [PMID 25416956]; PRKACB (IntAct/BioGRID) [PMID 25416956]; PSAP (IntAct/BioGRID) [PMID 32296183]; PTCH1 (IntAct/BioGRID) [PMID 32296183]; PYROXD2 (IntAct/BioGRID) [PMID 21516116, 25416956]; RAB7B (IntAct/BioGRID) [PMID 32296183]; RASSF5 (IntAct/BioGRID) [PMID 19060904, 25416956]; RASSF8 (IntAct/BioGRID) [PMID 26496610]; RHEB (IntAct/BioGRID) [PMID 32296183]; RILPL1 (IntAct/BioGRID) [PMID 32296183]; RNF113A (BioGRID) [PMID 35819319]; RNF123 (BioGRID) [PMID 29676528]; RNF128 (IntAct/BioGRID) [PMID 25416956]; RNF157 (BioGRID) [PMID 33961781]; RNF34 (IntAct/BioGRID) [PMID 25416956].
APPBP2 interacts with RNGTT (IntAct/BioGRID) [PMID 32296183]; RRS1 (IntAct/BioGRID/HPRD) [PMID 16189514, 25416956, 32296183]; SCFD1 (BioGRID) [PMID 19176879]; SELENOI (BioGRID) [PMID 25416956]; SELENOV (IntAct/BioGRID) [PMID 25416956]; SETMAR (IntAct/BioGRID) [PMID 24981860]; SIK1 (BioGRID) [PMID 27592030]; SKAP1 (IntAct/BioGRID) [PMID 26186194, 28514442, 33961781]; SLAIN2 (IntAct/BioGRID) [PMID 26496610]; SLC17A3 (HPRD) [PMID 16189514]; SLC22A6 (IntAct/BioGRID/HPRD) [PMID 16189514, 19060904]; SLC25A23 (IntAct/BioGRID) [PMID 25416956]; SLC7A10 (IntAct/BioGRID) [PMID 32296183]; SMAD2 (HPRD) [PMID 15231748]; SMAD9 (HPRD) [PMID 15231748]; SNX5 (IntAct/BioGRID) [PMID 25416956, 32296183]; SOX21 (BioGRID) [PMID 33961781]; SPDYE2 (BioGRID) [PMID 32296183]; SPDYE2B (BioGRID) [PMID 32296183]; SPDYE6 (IntAct) [PMID 32296183]; ST8SIA5 (IntAct/BioGRID) [PMID 25416956]; SYNRG (IntAct/BioGRID) [PMID 25416956, 32296183]; SYT11 (IntAct/BioGRID/HPRD) [PMID 16189514, 19060904]; TAF11 (IntAct/BioGRID) [PMID 25416956, 32296183]; TAFA4 (IntAct/BioGRID) [PMID 25416956].
APPBP2 interacts with TBL3 (IntAct/BioGRID/HPRD) [PMID 16189514, 25416956]; TCF15 (BioGRID) [PMID 33961781]; TCF25 (IntAct/BioGRID) [PMID 25416956]; THOC3 (IntAct/BioGRID) [PMID 28514442, 33961781]; THSD4 (IntAct/BioGRID) [PMID 28514442]; TNP2 (IntAct/BioGRID) [PMID 32296183]; TRIM52 (BioGRID) [PMID 33961781]; TRMT2A (IntAct/BioGRID) [PMID 32296183]; TTBK1 (BioGRID) [PMID 33961781]; UBC (BioGRID) [PMID 16196087]; UBE2R2 (IntAct/BioGRID) [PMID 25416956]; UBXN7 (BioGRID) [PMID 33961781]; UGGT2 (IntAct/BioGRID) [PMID 25416956]; USP25 (IntAct/BioGRID) [PMID 28514442]; USP28 (BioGRID) [PMID 33961781]; WAS (IntAct/BioGRID) [PMID 25416956]; WDR24 (IntAct/BioGRID/HPRD) [PMID 16189514, 25416956]; WFIKKN1 (IntAct/BioGRID) [PMID 32296183]; WNT5B (IntAct/BioGRID/HPRD) [PMID 16189514]; XRCC4 (IntAct/BioGRID) [PMID 26186194, 28514442, 33961781]; ZC3H10 (IntAct/BioGRID) [PMID 25416956]; ZCCHC12 (IntAct/BioGRID/HPRD) [PMID 16189514]; ZIM2 (IntAct/BioGRID) [PMID 28514442]; ZNF232 (IntAct/BioGRID) [PMID 28514442, 33961781]; ZNF408 (IntAct/BioGRID) [PMID 28514442].
APPBP2 interacts with ZNF747 (IntAct/BioGRID) [PMID 25416956]; ZNF785 (IntAct/BioGRID) [PMID 28514442].
APPBP2 is in a complex with CUL2 (IntAct) [PMID 14681455, 22649776, 27222660, 32627813, 35978186]; ELOB (IntAct) [PMID 14681455, 22649776, 27222660, 32627813, 35978186]; ELOC (IntAct) [PMID 14681455, 22649776, 27222660, 32627813, 35978186]; RBX1 (IntAct) [PMID 14681455, 22649776, 27222660, 32627813, 35978186].